TMEM37 (Homo sapiens): relations recorded in curated interaction databases

TMEM37 interacts with HBP1 (BioGRID) [PMID 21988832]; HNRNPH1 (BioGRID) [PMID 26760575]; MPP3 (IntAct/BioGRID) [PMID 21988832]; ORM1 (BioGRID) [PMID 21988832]; PLA2G12A (IntAct/BioGRID) [PMID 21988832]; SPIB (IntAct/BioGRID) [PMID 21988832]; UBQLN1 (BioGRID) [PMID 21988832].